# MP_ABNORMAL_HEART_ATRIUM_SIZE

Organism: Mus musculus
Source: MSigDB 2026.2.Mm, Mammalian Phenotype Ontology

anomaly in the average size of either one or both of the heart atria compared to the average for a particular population

Members (51):
Pikfyve, Ttn, Tnnc1, Cox15, Has2, Carm1, Rbpms, Myh6, Tcf21, Hexim1, Tbx5, Lmna, Etv6, Fgfr2, Rbm20, Egln1, Nub1, Fgf9, Grk2, Ift172, Smg9, Sema3d, Ntf3, Zfpm2, Prickle1,
Ace, Micu2, Fbn1, mt-Rnr2, Pitx2, Hras, Cmya5, Nos3, Klf3, Ncf1, Casq2, Raf1, Plxnd1, Nipbl, Pard3, Mrgprd, Hif3a, Sbsn, Foxj1, Lbx1, Chd2, Irx4, Ctsl, Gata5, Adm2,
Myl7

Exact source: MP:0031576
